# luteinizing hormone signaling pathway

Organism: Rattus norvegicus
Source: Gene Ontology annotations
Aspect: biological process
Evidence codes: IBA biological aspect of ancestor; IDA direct assay; ISO sequence orthology

A G protein-coupled receptor signaling pathway initiated by luteinizing hormone binding to its receptor on the surface of a target cell, and ending with the regulation of a downstream cellular process.

Genes annotated directly (3):
- Lhb (luteinizing hormone subunit beta): acts upstream of or within, ISO | involved in, IBA
- Ereg (epiregulin): involved in, IDA PMID:15459120
- Lhcgr (luteinizing hormone/choriogonadotropin receptor): involved in, IDA PMID:3030841; IBA; ISO

Identifier: GO:0042700
Synonyms: luteinizing hormone signalling pathway
Parent terms: is a G protein-coupled receptor signaling pathway
